Organism: Homo sapiens
Source: Harmonizome dataset CTD Gene-Chemical Interactions
Set type: chemical
Association: gene-chemical associations by manual literature curation
Measurement: association by literature curation

Genes (14):
- IL6 (interleukin 6)
- CCND1 (cyclin D1)
- CDKN1A (cyclin dependent kinase inhibitor 1A)
- TNF (tumor necrosis factor)
- CYBB (cytochrome b-245 beta chain)
- CYP2E1 (cytochrome P450 family 2 subfamily E member 1)
- PTGS2 (prostaglandin-endoperoxide synthase 2)
- NOS2 (nitric oxide synthase 2)
- NR1I2 (nuclear receptor subfamily 1 group I member 2)
- PCNA (proliferating cell nuclear antigen)
- TLR4 (toll like receptor 4)
- BCL2 (BCL2 apoptosis regulator)
- IL1B (interleukin 1 beta)
- ACHE (acetylcholinesterase (Yt blood group))

Gene set: schizandrol B
Link: http://ctdbase.org/detail.go?type=chem&acc=C033585
